Relations of Homo sapiens OR2H1 in MSigDB transcription factor motif sets, through Pathway Commons

OR2H1 has its expression controlled by PDX1.